proline metabolic process (GO:0006560)
Homo sapiens, miEAA, GO Annotations indirect mature

microRNAs (15):
hsa-miR-128-3p, hsa-miR-23b-5p, hsa-miR-3190-3p, hsa-miR-3529-5p, hsa-miR-379-5p, hsa-miR-3915, hsa-miR-3927-3p, hsa-miR-3928-3p, hsa-miR-4476, hsa-miR-4524b-3p, hsa-miR-4690-3p, hsa-miR-5685, hsa-miR-6831-5p, hsa-miR-6856-3p, hsa-miR-6876-5p
